basic amino acid transmembrane transport
Drosophila melanogaster, Gene Ontology annotations

The directed movement of basic amino acids from one side of a membrane to the other.

Identifier: GO:1990822
Parent terms: is a amino acid transmembrane transport; is a basic amino acid transport
Child terms with annotated genes: L-arginine transmembrane transport (5)
Aspect: biological process
Evidence codes: IEA electronic annotation

Genes annotated directly (1):
- tadr (torn and diminished rhabdomeres): involved in, IEA

Further genes annotated to more specific terms (5):
slif CG5646 CG5535 CG4995 CG7255
